# ethanol catabolic process

Organism: Canis lupus familiaris
Source: Gene Ontology annotations
Aspect: biological process
Evidence codes: IEA electronic annotation

The chemical reactions and pathways resulting in the breakdown of ethanol, CH3-CH2-OH, a colorless, water-miscible, flammable liquid produced by alcoholic fermentation.

Genes annotated directly: involved in, IEA (4):
- ACSS2 (acyl-CoA synthetase short chain family member 2)
- SULT1B1 (sulfotransferase family 1B member 1)
- SULT1C4 (sulfotransferase family 1C member 4)
- SULT1E1 (sulfotransferase family 1E member 1)

Identifier: GO:0006068
Synonyms: ethanol breakdown; ethanol catabolism; ethanol degradation
Parent terms: is a ethanol metabolic process; is a primary alcohol catabolic process
